Organism: Homo sapiens
Source: miEAA, miRPathDB Reactome mature

microRNAs (17):
hsa-let-7a-5p, hsa-miR-133b, hsa-miR-146a-5p, hsa-miR-148a-3p, hsa-miR-152-3p, hsa-miR-194-5p, hsa-miR-214-3p, hsa-miR-224-5p, hsa-miR-301b-3p, hsa-miR-30c-5p, hsa-miR-34a-5p, hsa-miR-5000-5p, hsa-miR-550a-3p, hsa-miR-574-3p, hsa-miR-652-3p, hsa-miR-6846-3p, hsa-miR-9-3p

microRNA set: Signal transduction by L1
